# LINC02394

Organism: Homo sapiens
Source: Enrichr library lncHUB lncRNA Co-Expression
Set type: genes whose expression correlates most with the named gene across public RNA-seq samples
Resource: https://amp.pharm.mssm.edu/lnchub/

Genes (100):
CPB2, TF, ZNF385D, MAT1A, PAGE1, SERPIND1, ABCC2, TTPA, MLXIPL, ABCB11, UGT1A9, PAGE4, ABCA6, IQCH, MYRIP, SLC16A11, UGT1A3, UGT1A4, AKR1C8, EPHX1, OR4F3, MBNL3, A1CF, C4BPB, HGD,
OR5H6, HLF, UGT1A7, SERPINC1, KCNU1, PRAP1, MTTP, AADAC, GALR3, FAM8A1, CYP8B1, SLC27A5, UGT1A8, F5, PAH, CYP3A4, FMO3, UGT1A6, FBXO31, CYP2E1, UGT1A5, CPPED1, AHSG, SLC25A42, AQP9,
LECT2, ZNF648, GLUL, RGSL1, ADH4, AKR1C4, FMO5, GOLGA6D, APOC4, CCL16, ADH6, OR5H2, NUGGC, ZNF511-PRAP1, COQ8A, PECR, GOLGA6C, SLC30A10, ADH1B, CDO1, DCAF8L2, CPN2, HSD11B1, UGT2B10, RHBG,
ALAD, ANGPTL3, PPP4R3C, OSGIN1, FBXW10, PAGE2B, HJV, MASP2, HAO1, AOX1, SLC25A13, RBP4, UGT1A1, SLC2A2, DCXR, ALDH1L1, CES1, FMO4, UGT1A10, ABHD1, NADK2, GOLGA6B, CFHR5, PROC, CYP3A43
